Organism: Homo sapiens
Source: Harmonizome dataset GeneRIF Biological Term Annotations
Set type: biological term
Association: gene-biological term associations from literature-supported statements describing functions of genes
Measurement: association by literature curation

Genes (236):
CCL11, CAMP, IL17A, PPARG, VCAM1, SAA1, HLA-DPB1, FMNL1, HNF4A, TIMP2, ERG, APOB, MTHFR, RPS6KB2, NELFCD, NOD2, EGF, MLH1, TGM2, AQP4, ADRB2, NCF2, KCNJ2, IFIH1, APOE,
SMURF1, NRIP1, FKBP1A, PER3, PDGFA, PRKN, ANKK1, STIM1, IL6, LCN2, CREB1, SLC6A3, TRIM21, PRNP, ADIPOQ, MMP8, S100B, IGF1, ESR2, OPRK1, BCHE, NFKB1, CCL23, TGFB1, OPRM1,
FABP7, KCNJ11, KCNA5, VDR, PROZ, SMAD6, GRIA3, ITGAV, DUSP4, CCL21, EPO, STAT4, F2, SOD1, SLC2A4, NOS1AP, PIN1, MAPK8, NPPB, ADORA2A, ITGA2B, FOXP3, PADI4, HLA-B, GNB3,
IFNL1, COL1A1, SLC6A4, ACE, CYBA, ENO2, TNFSF13B, ADA, OXT, FADS1, PEPD, S100A12, MXD3, CETP, LILRB1, RNF207, PTPN11, ABCB1, IL4, RET, GRN, SFTPC, RELA, FSHB, GPT,
GHSR, MGMT, IL27, TARDBP, CACNA1I, CLOCK, BIRC5, TNNT2, SPN, NOS3, IL6ST, SLC8B1, TP53, EGFR, SLC11A2, BRAF, AGER, SMAD4, CHRM3, MMP2, BRCA1, JAK2, ICAM1, HIF1A, KCNK18,
CSNK2A1, EPAS1, KCNH2, BTG2, LBP, FCN2, SRC, CCR7, MUC5AC, KCNQ1, GSK3B, CD40, HGF, FTO, TNFRSF11B, CSF3, BMP15, UBQLN1, APOC1, H3-4, CFH, ATP13A2, BDNF, PDCD1, CSF3R,
BCL2L11, AR, LEP, PTGS2, MTNR1B, CD40LG, GABRA2, CXCL8, MAPK14, CHGA, EDN1, TTR, SCN5A, TNF, ZFP36, PARP1, ERN1, BMP4, ABCC9, IL10RA, DRD2, SELE, CYP17A1, COMT, DUSP22,
SLC5A5, NR1I2, MIF, ACVR1B, TNFRSF1A, SERPINA1, HFE, DIABLO, GCK, CASQ2, ATF6, STAT3, IRF1, GHRL, IFNG, SRGAP2, VEGFA, TNFRSF1B, TIAM1, MMP9, ITGB3, BRCA2, CRP, CD4, WAS,
GJB2, SLC1A3, MAPT, KRAS, CYP2A6, RECQL4, KCNMB2, SEC31A, GH1, SOST, FLG, CGA, SMAD7, MOS, SGK3, GLO1, LETM1, PTPN2, OAZ1, HAMP, ADCY3, IDE, CSNK1A1, LEPR, IL1B,
MMP1, CA12, GAST, MTOR, GSK3A, MET, TIMP1, HBA1, IFN1@, IER3, IL10

Set: duration
A temporal measurement of the time between two specified points. (Experimental Factor Ontology, EFO_0000433)
